# NCBP2

Organism: Homo sapiens
Source: Harmonizome dataset Pathway Commons Protein-Protein Interactions
Set type: interacting protein
Association: protein-protein associations from low-throughput or high-throughput protein-protein interaction data
Measurement: association by data aggregation

nuclear cap binding protein subunit 2, 20kDa. The product of this gene is a component of the nuclear cap-binding protein complex (CBC), which binds to the monomethylated 5' cap of nascent pre-mRNA in the nucleoplasm. The encoded protein has an RNP domain commonly found in RNA binding proteins, and contains the cap-binding activity. The CBC promotes pre-mRNA splicing, 3'-end processing, RNA nuclear export, and nonsense-mediated mRNA decay. Multiple transcript variants encoding different isoforms have been found for this gene. [provided by RefSeq, Jul 2008] (NCBI Entrez Gene Database, 22916)

Genes (111):
RALY HSPA8 ZFP36 NUP62 PLOD1 EIF4A3 YBX1 NUP50 METTL3 GTF2H3 MOV10 NUP93 RANBP2 RPS11 SRRM2 H1-3 HNRNPH2 EIF4G1 HNRNPH1 NUP155 NUP43 HNRNPF H3C2 GIGYF1 GTF2H2
ACACB GEMIN5 NUP54 NUP133 CPM NUP58 YWHAB UBC EIF5 EIF4EBP1 NUP35 IGF2BP3 LIN28A YWHAG RPS9 HSPA6 NUP37 NUP188 ENO1 MYC HNRNPC YWHAE TPR UPF2 HNRNPA2B1
CNOT1 NUP160 PABPC4 CCNH HNF4A CUL1 MNAT1 NUP98 NUP85 SMG7 CDK7 GTF2H4 ECH1 DDX39B NUP205 RAE1 PABPC1 GTF2H1 RAN MRPL38 UPF1 YWHAH HSPA1L AAAS YWHAZ
XPO1 UPF3B MRPL15 ERCC2 SEH1L EIF4G3 MAX KPNA2 RBM8A KPNB1 NUP42 IKBKE BMI1 HSPA2 NUP210 SMG1 ERCC3 PARN CAND1 TAF1 NUP214 EMD LIN28B HSPA7 HSPA1B
SF3A2 POM121 NUP107 EIF4E NUP153 EIF4ENIF1 HNRNPUL1 PHAX ELAVL1 NCBP1 NUP88

Link: http://www.ncbi.nlm.nih.gov/gene/22916
